Organism: Candida albicans SC5314
Source: Gene Ontology annotations
Aspect: biological process
Evidence codes: IBA biological aspect of ancestor; IMP mutant phenotype

Genes annotated directly (2):
- SMI1 (Smi1p): acts upstream of or within, IMP PMID:21666076 | involved in, IBA
- SMI1B (Smi1bp): involved in, IBA

Further genes annotated to more specific terms (6):
- GSC1 (1,3-beta-glucan synthase)
- PGA4 (1,3-beta-glucanosyltransferase)
- PGA5 (1,3-beta-glucanosyltransferase)
- PHR1 (Phr1p)
- PHR2 (1,3-beta-glucanosyltransferase)
- PHR3 (1,3-beta-glucanosyltransferase)

GO term: fungal-type cell wall beta-glucan biosynthetic process
The chemical reactions and pathways resulting in the formation of beta-glucans, compounds composed of glucose residues linked by beta-D-glucosidic bonds, found in the walls of fungal cells.
Identifier: GO:0070880
Synonyms: fungal-type cell wall beta-glucan anabolism; fungal-type cell wall beta-glucan biosynthesis; fungal-type cell wall beta-glucan formation; fungal-type cell wall beta-glucan synthesis
Parent terms: is a cell wall beta-glucan biosynthetic process; is a fungal-type cell wall polysaccharide biosynthetic process; is a fungal-type cell wall beta-glucan metabolic process
Child terms with annotated genes: ascospore wall beta-glucan biosynthetic process (1); fungal-type cell wall (1->3)-beta-D-glucan biosynthetic process (6)
